Organism: Homo sapiens
Source: Harmonizome dataset DisGeNET Gene-Disease Associations
Set type: disease
Association: gene-disease associations curated from genetic association studies
Measurement: genetic association by data aggregation from genome-wide association and other genetic association studies

Genes (11):
- DKK2 (dickkopf Wnt signaling pathway inhibitor 2)
- GPC3 (glypican 3)
- FTMT (ferritin mitochondrial)
- NFIB (nuclear factor I B)
- MELTF (melanotransferrin)
- KIT (KIT proto-oncogene, receptor tyrosine kinase)
- TP53 (tumor protein p53)
- PTCH1 (patched 1)
- MYB (MYB proto-oncogene, transcription factor)
- CYLD (CYLD lysine 63 deubiquitinase)
- FN1 (fibronectin 1)

Gene set: Eccrine Dermal Cylindroma
Link: https://www.disgenet.org/browser/0/1/0/C1305968
